Organism: Homo sapiens
Source: Rat Genome Database disease ontology annotations
Evidence codes: IAGP association of genotype and phenotype

Genes annotated directly (1):
- FCSK (fucose kinase): IAGP from ClinVar; IAGP from OMIM; IAGP from ClinVar PMID:25741868; 1 more

Disease: Congenital Disorder of Glycosylation with Defective Fucosylation 2
Identifier: DOID:9001746
Synonyms: CDGF2; FCSK-RELATED CONDITION
Parent terms: is a Congenital Disorder of Glycosylation with Defective Fucosylation
